# EPHA3 (EPH receptor A3)

Organism: Homo sapiens
Source: KEA3, BioGRID 2021 library
Content: binding partners from BioGRID

Interacting proteins (37):
- SIRAL1 (SIR2 antiphage like 1)
- CEACAM21 (CEA cell adhesion molecule 21)
- CLTC (clathrin heavy chain)
- EFNA5 (ephrin A5)
- ILKAP (ILK associated serine/threonine phosphatase)
- SRPK1 (SRSF protein kinase 1)
- STYX (serine/threonine/tyrosine interacting protein)
- DUSP18 (dual specificity phosphatase 18)
- FBXO7 (F-box protein 7)
- TP53 (tumor protein p53)
- CTDSP2 (CTD small phosphatase 2)
- HLA-DRA (major histocompatibility complex, class II, DR alpha)
- SRC (SRC proto-oncogene, non-receptor tyrosine kinase)
- FYN (FYN proto-oncogene, Src family tyrosine kinase)
- DUSP21 (dual specificity phosphatase 21)
- ABL1 (ABL proto-oncogene 1, non-receptor tyrosine kinase)
- ERBB2 (erb-b2 receptor tyrosine kinase 2)
- EFNA1 (ephrin A1)
- SLAMF1 (signaling lymphocytic activation molecule family member 1)
- EFNA4 (ephrin A4)
- KRAS (KRas proto-oncogene, GTPase)
- MTMR11 (myotubularin related protein 11)
- CRK (CRK proto-oncogene, adaptor protein)
- EFNB1 (ephrin B1)
- MYH9 (myosin heavy chain 9)
- NRAS (NRAS proto-oncogene, GTPase)
- HSP90AA1 (heat shock protein 90 alpha family class A member 1)
- TMEM231 (transmembrane protein 231)
- H2BC9 (H2B clustered histone 9)
- H1-2 (H1.2 linker histone, cluster member)
- LRRIQ1 (leucine rich repeats and IQ motif containing 1)
- TPTE (transmembrane phosphatase with tensin homology)
- EPHA7 (EPH receptor A7)
- EFNA3 (ephrin A3)
- EFNB2 (ephrin B2)
- CDKN2A (cyclin dependent kinase inhibitor 2A)
- RBM18 (RNA binding motif protein 18)
